Organism: Mus musculus
Source: miEAA, TransmiR Transcription factors precursor

microRNAs (5):
- mmu-mir-191
- mmu-mir-425
- mmu-mir-6898
- mmu-mir-7005
- mmu-mir-762

microRNA set: Prdm14
